Gene set: phosphatidate phosphatase activity (GO:0008195)
Species: Drosophila melanogaster
Database: FlyEnrichr library GO Molecular Function 2018
Set type: genes annotated to a Gene Ontology molecular function

Genes (9):
- CG11425 (uncharacterized protein)
- CG11426 (uncharacterized protein)
- CG11437 (uncharacterized protein)
- CG11438 (uncharacterized protein)
- CG12746 (uncharacterized protein)
- laza (lazaro)
- Lpin (Lipin)
- wun (wunen)
- wun2 (wunen-2)
